# syndromic X-linked intellectual disability 5

Organism: Homo sapiens
Source: Alliance of Genome Resources disease annotations
Evidence codes: IAGP association of genotype and phenotype; IEA electronic annotation

A syndromic X-linked intellectual disability characterized by intellectual disability and variable features including choreoathetosis, hydrocephalus, Dandy-Walker malformation, seizures, and iron or calcium deposition in the brain that has material basis in mutation in the AP1S2 gene on chromosome Xp22.

Associated genes (1):
- AP1S2 (adaptor related protein complex 1 subunit sigma 2): implicated, IAGP | implicated via orthology, IEA based on Ap1s2 (Mmu)

Identifier: DOID:0060800
Synonyms: Dandy-Walker malformation with mental retardation, basal ganglia disease, and seizures; Fried syndrome; mental retardation, X-linked 59; mental retardation, X-linked syndromic 21; mental retardation, X-linked syndromic 5; mental retardation, X-linked syndromic, Fried type
Parent terms: is a syndromic X-linked intellectual disability; is a X-linked recessive disease; is a visual epilepsy; is a Dandy-Walker syndrome; is a basal ganglia disease
